AHR
Homo sapiens, Harmonizome dataset ChEA Transcription Factor Targets

aryl hydrocarbon receptor. This gene encodes a ligand-activated transcription factor involved in the regulation of biological responses to planar aromatic hydrocarbons. This receptor has been shown to regulate xenobiotic-metabolizing enzymes such as cytochrome P450. Its ligands included a variety of aromatic hydrocarbons. [provided by RefSeq, Jul 2008] (NCBI Entrez Gene Database, 196)

Link: http://www.ncbi.nlm.nih.gov/gene/196
Set type: transcription factor
Association: target gene-transcription factor associations from low-throughput or high-throughput transcription factor functional studies
Measurement: association by data aggregation

Genes (666):
CCR7, MAP10, MSX2, SLC44A1, CPXM2, SEC61B, A4GALT, SRSF6, STC2, TMEM150C, GLDN, EFNA5, LRP1B, LMO7, AUTS2, HS6ST3, ATP4B, MKX, CEMIP, FOSL2, TTC23L, KCNJ6, TTC39B, TAMM41, EDN1,
ASAP1, RPL3, EHD4, DNAH5, NALF1, CDKAL1, POU3F4, KNTC1, NTN4, MB, FAM120B, KSR1, MEF2A, PTPN1, ADGRL2, RND3, ALS2CL, LRATD2, TMEM123, SUPT16H, CABLES1, TMEM97, CIBAR2, TXNRD1, RCC2,
SV2B, OSR1, FN1, LRRC69, FRMD4A, PITPNC1, BMF, ADAMTS9, CEMIP2, KCNC2, SPMIP3, COX6C, CYP4F29P, SI, KCNV1, EYA2, DNMT3L, ST8SIA4, SULF2, GSE1, DLG2, PPP1R2, COL18A1, KLF4, CCDC74A,
SLC16A14, PRPS1, ITPK1, NPBWR2, FRMD5, DNAJB6, WIPF1, NCKAP5, BRWD1, RAI14, ANKRD29, PADI1, MED13L, DPY19L1, MIR802, LRFN5, USP24, LEPR, LHFPL2, AMN1, KRT31, ARL5B, TMEM120B, AXDND1, YEATS2,
NFE2L1, RERG, MCHR1, ATXN7L1, ARID2, TENM2, DIRC3, TMEM165, CSNK1G3, VSTM2A, TLE1, PNPLA7, CALR3, GPX3, PTPN21, KRT18, SYNJ2, CEP112, CPEB4, COL26A1, BMPR2, CYP1A1, ABHD17C, CITED2, GLG1,
UACA, KRT5, GRIA2, CCDC170, CHURC1, ABCC4, COQ4, IKZF3, FGF3, GRIK2, NAXD, SPATS2L, TFF1, IQCH, TRPS1, RNGTT, MIR146A, ARHGAP21, SLC39A11, SLC1A7, RPTOR, FAM178B, TPCN1, BCL6, PDZRN3,
MIR548A3, SNX25, PYGL, BPIFA4P, NCCRP1, MAP3K7, PLAAT2, ZKSCAN1, TBC1D22A, BOD1, DAB2, SIDT1, MYO18B, SLC27A2, CDKN2B-AS1, HDGFL3, FXR1, MIR21, STPG1, ABCA4, FER1L6, OGDH, INHBB, UBC, TLN2,
PTGDR, KATNIP, XIAP, PAX5, NAIF1, SLC25A17, RRS1, RAB4A, OR13H1, PRDM15, IGF1R, PLEKHF1, SLC7A5, SBK2, NECAB1, LDLRAD1, ANO4, GPAT3, ZNRF1, P2RY6, FBXO21, TMEM45B, GPATCH2, RPRM, EFR3B,
TXN2, KCNF1, SLC16A7, SUMO1P1, TNS1, ZNF302, SLC44A2, LRP5, AP4E1, SLC1A2, TFAP2C, ELF4, PIK3R1, POLR3GL, RARA, LINC00589, ADGRG7, TRIQK, FLVCR2, CACNA1D, POU2F3, TMTC2, KRT81, RIPOR2, CNBD1,
DISC1, MYOF, ATP8A2, NSUN6, NUDT7, TCEANC, PREX1, ERCC6, FBLN2, FAM174B, NFE2L2, ALDH1A3, LEO1, MIR181A1, SPG7, MPDZ, TSHZ2, SOCS2, ANO1, ZWINT, SAMD12, CCNB1IP1, DNMBP, WASL, FAM151B,
DEGS1, GAPVD1, N4BP3, PTPRJ, ROBO1, SPTSSB, NRIP1, NRCAM, ADK, SPRING1, IGFBP5, LYPD6B, CEACAM6, MDM4, HLCS, MS4A7, SLC1A3, RMI2, SLC38A2, CBX5, JMY, FOXP1, ABHD12B, NEDD9, SNX12,
CD180, SYT10, SLC30A1, JARID2, TTC39A, ZNF608, AGR3, SRPK2, MCHR2, USP3, TEKT5, WDSUB1, CDK15, HECW2, SYPL1, GNA14, RECQL5, MAGEB2, PROK2, E2F6, SEMA3B, TCF25, STRIP2, TTC3, NAALADL2,
CYP1B1, AHDC1, SGPP1, CDX2, SPAG17, BCORL1, FAM153CP, CRB2, GULP1, ESR1, MLPH, HCRTR2, C8orf34, PRKAG2, LRRC4C, RNF182, PHLDA1, SUPT3H, FGD5, P2RY2, IL1RAPL2, BASP1, PCLO, SOX2-OT, SEMA3F,
ADD2, ABHD2, CT62, EGFR, HAAO, CDH12, BCOR, NPEPPS, RAB5C, ARHGEF10, TESK2, ENTPD3, HES1, PTPRN2, RUNX2, RARRES1, GSTP1, CHST11, SNTG1, CLMN, DST, SLC17A5, RAD23B, TAOK1, C6orf132,
ONECUT1, RAPGEF1, LINC01550, PCBP3, AOPEP, IL6, PLEK2, FSIP1, SLCO2A1, FBP1, RFX8, EDC3, YPEL2, MAPKAP1, P3H4, CUX1, CTNNA1, S100A4, TES, HEBP1, MEAK7, MYO3B, ID4, TSNARE1, DNPEP,
BLTP3A, SSTR1, MBP, LYZL1, NR3C1, TRAM1, GRHL1, SLCO4C1, FTO, ICOSLG, KCNB2, TAX1BP1, PRRC2B, EEIG2, IRF2BPL, WFDC1, DDIT4, SIPA1L2, SPTBN1, ATP8B4, DEPTOR, DLL1, HDAC5, MPHOSPH6, RFC3,
COTL1, PDE8B, NRSN1, CALM2, PARP4, ZCCHC8, PIK3C2B, WIZ, SNAR-E, ATP1B1, ARL4C, MYL10, IGSF3, OSCP1, RASGRF2, PHACTR1, THRB, SOD3, HEY2, DYNC1LI1, CCND1, ARHGAP24, GPR45, KIF5C, PIEZO2,
TMEM161B, KLHDC4, LEF1, FIGN, SNX29, GRHL2, GRB14, TTLL7, GSTM3, SYT12, CDH6, CHD2, PERP, SH2D4B, C6orf141, CDKL4, SPDEF, ZNF662, BMS1P18, NFX1, FBXW8, SSBP2, ADAM12, ERC2, MREG,
TGFBI, CFAP418, MFSD1, TUFT1, PRKCH, SPIDR, SLC4A3, SUSD1, PLPP7, PA2G4P4, CDH4, DSCAM, PABPC3, ATXN1, FBXW7, PEDS1, ALDH3B2, VMP1, NBEA, TNS3, MACROD2, DCAF7, AREG, NRP1, PHF14,
SPIRE1, WLS, PARD6B, NCOA3, PAK2, CD7, WDFY4, KCTD8, THADA, SPIRE2, HSF2BP, FGD2, NR4A2, RAB10, C1QTNF9B, SYK, BEND5, OR4H12P, KIAA1549, TRIO, KCNK2, EVL, GDF15, FREM2, PSPC1,
ABLIM3, DNAJB9, SSTR4, OR4Q3, MRPS9, SUGCT, STAU2, KLF12, SOS1, TBC1D8, SH3RF2, CELSR1, IQCJ, NYAP2, EPHA4, METAP1D, ACKR3, FSCB, SLC9A7, MB21D2, SLC5A6, EYS, SHC4, CCNJL, DNM3,
ANKRD13C, SRGAP1, WNT9A, RFLNA, SPAG16, CDYL2, NHSL1, TENM4, TEAD1, FAT2, MCEE, TCF7L2, OTULINL, DNAJC1, CRISPLD2, SIPA1L3, RIPOR3, IL6R, ADGRF1, TFAP2A, EBF1, RASSF8, MYO16, ATP9A, PPARG,
KRR1, GRM4, CYP1A2, RBPJ, VIPR1, C5orf22, SLC3A1, PRDM1, SHH, PISD, SMAD6, PLA2G6, FOXN4, CTPS2, INSIG1, ELF3, LGR4, ALDH1L1, MIAT, NCOA2, DHRS2, ASB7, CNTNAP4, NR2F2, NNT,
ACOXL, MEIS1, MSI2, SORL1, RAB9BP1, NOVA1, CWH43, LCOR, SUGT1P1, EDIL3, PDXK, RIN2, PGS1, LYZL2, NUP35, PXDNL, PLEKHA7, MRPS28, BCL2, VPS13D, APBB2, WDFY2, WFDC10B, CHN2, ODC1,
PSG6, ZBTB38, FGFR2, IL1R2, MRPS22, VAC14, TLE3, MID1IP1, LSM3, EML6, HEY1, MIR135A2, UBE2G2, OBSL1, MFSD6, BRD7, BCAS3, PVT1, TPRG1, FANCC, FHIT, PLEC, SHISA7, FOXN3, CLEC14A,
UMODL1, DRD1, SHROOM3, ENPP1, FNDC3B, LIN7A, EFEMP1, GPC6, EEIG1, LIMA1, KCNU1, ASCC2, PRELID2, ST3GAL1, ADAMTSL3, INPP5F, RUNX1, RBM5, PITPNM2, JDP2, NBPF1, DICER1, TRAFD1, TRIM55, ITGB6,
TNP1, BARX1, OR8S1, F8A1, SEMA3C, FBXO31, CD99L2, TSKU, IMMP2L, DHCR7, FOS, STARD13, LRIG3, CST5, FAXDC2, BZW2
